Structure: DD1
Species: Caenorhabditis elegans
Database: Alliance of Genome Resources curated wild-type expression
Description: Ventral cord motor neurons, reciprocal inhibitors, chnage synaptic pattern during postembryonic development
Identifier: WBbt:0004839
Parent terms: is a DD neuron; is a retrovesicular ganglion neuron

Genes expressed here (39):
- ceh-39 (Homeobox protein ceh-39): (L4 larva Ce, in situ reporter) PMID:32814896
- mab-5 (Homeobox protein mab-5): (L4 larva Ce, in situ reporter) PMID:32814896
- nsy-7 (Transcription factor nsy-7): (L4 larva Ce, in situ reporter) PMID:32814896
- ced-10 (Ras-related protein ced-10): (Nematoda Life Stage, in situ reporter) PMID:11714673
- efn-2 (Ephrin RBD domain-containing protein): (Nematoda Life Stage, in situ reporter) PMID:23979582
- ceh-89 (Homeodomain-only protein): (L4 larva Ce, expression assay) PMID:32814896
- ceh-30 (Homeobox protein ceh-30): (L4 larva Ce, in situ reporter) PMID:32814896
- unc-30 (Homeobox domain-containing protein;Homeobox protein unc-30): (L4 larva Ce, in situ reporter) PMID:32814896
- ceh-13 (Homeobox protein ceh-13): (L4 larva Ce, in situ reporter) PMID:32814896
- ceh-74 (Homeobox domain-containing protein): (L4 larva Ce, in situ reporter) PMID:32814896
- unc-46 (Lysosome-associated membrane glycoprotein 5): (Nematoda Life Stage, in situ reporter) PMID:27740909; (Nematoda Life Stage, in situ reporter) PMID:33378642
- ceh-21 (Homeobox protein ceh-21): (L4 larva Ce, in situ reporter) PMID:32814896
- unc-62 (Homeobox protein unc-62): (L4 larva Ce, in situ reporter) PMID:32814896
- dve-1 (Homeobox protein dve-1): (L4 larva Ce, in situ reporter) PMID:32814896
- flp-3 (TPLGTMRF-amide): (dauer larva Ce, in situ reporter) PMID:33378642
- ina-1 (Integrin alpha ina-1): (L1 larva Ce, in situ reporter) PMID:31461926; (L4 larva Ce, in situ reporter) PMID:31461926
- ceh-82 (Homeobox domain-containing protein): (L4 larva Ce, in situ reporter) PMID:32814896
- lin-41 (Protein lin-41): (Nematoda Life Stage, expression assay) PMID:35622497
- kin-20 (Casein kinase I isoform delta): (L3 larva Ce, in situ reporter) PMID:31910362; (L2 larva Ce, in situ reporter) PMID:31910362; 1 more
- coq-8 (Atypical kinase coq-8, mitochondrial): (Nematoda Life Stage, in situ reporter) PMID:16412698
- irx-1 (Putative iroquois-class homeodomain protein irx-1): (L4 larva Ce, in situ reporter) PMID:32814896
- ceh-20 (Homeobox protein ceh-20): (L4 larva Ce, expression assay) PMID:32814896
- cnd-1 (Neurogenic differentiation factor 1): (Nematoda Life Stage, in situ reporter) PMID:32601060
- unc-25 (Glutamate decarboxylase;Glutamate decarboxylase 1): (Nematoda Life Stage, in situ reporter) PMID:10414952; (Nematoda Life Stage, in situ reporter) PMID:32601060; 3 more
- ceh-58 (Homeobox domain-containing protein): (L4 larva Ce, expression assay) PMID:32814896
- lev-8 (AcetylCholine Receptor): (Nematoda Life Stage, in situ reporter) PMID:15773900
- npr-1 (Neuropeptide receptor npr-1): (Nematoda Life Stage, in situ reporter) PMID:11896167
- ceh-38 (Homeobox protein ceh-38;One cut domain family member): (L4 larva Ce, in situ reporter) PMID:32814896
- ceh-18 (Homeobox protein ceh-18;POU domain protein): (L4 larva Ce, in situ reporter) PMID:32814896
- ceh-16 (Homeobox protein engrailed-like ceh-16): (Nematoda Life Stage, in situ reporter) PMID:15659483
- dop-3 (Dopamine receptor 3): (Nematoda Life Stage, in situ reporter) PMID:33378642
- ceh-48 (One cut domain family member): (L4 larva Ce, in situ reporter) PMID:32814896
- zag-1 (Zinc finger E-box-binding homeobox protein zag-1): (L4 larva Ce, in situ reporter) PMID:32814896
- ceh-41 (Homeobox domain-containing protein): (L4 larva Ce, in situ reporter) PMID:32814896
- ceh-88 (Homeobox domain-containing protein): (L4 larva Ce, in situ reporter) PMID:32814896
- ceh-44 (Homeobox protein cut-like ceh-44): (L4 larva Ce, expression assay) PMID:32814896
- flp-13 (SPSAVPLIRF-amide): (Nematoda Life Stage, in situ reporter) PMID:33378642
- ceh-100 (Homeobox domain-containing protein): (L4 larva Ce, expression assay) PMID:32814896
- unc-47 (Vesicular GABA transporter): (Nematoda Life Stage, in situ reporter) PMID:27740909; (Nematoda Life Stage, in situ reporter) PMID:9349821; 1 more
